Organism: Homo sapiens
Source: DisGeNET, all sources
Class: Neoplastic Process

Score below 0.1, mostly text-mined (88):
FGFR1, KMT2A, NOTCH1, BCL2, MYC, TRBV20OR9-2, RTEL1, ASPG, ALB, CD19, CDKN2A, EWSR1, MTHFR, VIP, FADD, SMUG1, CD274, FBXW7, MIR17, FAS, CCND1, BCL6, BCR, RUNX1, TNFRSF8,
CD47, CD79A, CDK2, CDKN2B, CCR7, GADD45A, MECOM, FLI1, TLX1, AGFG1, HTC2, IDUA, IL2, IL4, JAK2, KRT7, LAMP1, LMO1, LMO2, MCM2, CD99, MSH2, NFATC2, DDR2, PCNA,
PDGFRA, PDGFRB, POMC, PTEN, RAG1, RPS27, PMEL, STIL, SLC19A1, TAL1, TCF7, TNF, TP53, TTK, VAV1, TCL1A, SLC7A5, PICALM, BECN1, SLC5A6, NFE2L3, TCL1B, CIC, ZNF521, LEF1,
SCLY, BCOR, MEG3, FIP1L1, CDT1, ARHGAP24, AIFM2, MPEG1, MIR223, CCDC88C, MIR338, MIR615, MIR374B

Disease: Precursor cell lymphoblastic lymphoma
UMLS: C0079748
